Human papillomavirus type 81 E6 protein (gene: E6)
Homo sapiens, Enrichr library Virus-Host PPI P-HIPSTer 2020

Set type: human proteins that interact, or are predicted to interact, with a virus or viral protein
Resource: http://phipster.org/

Genes (10):
- RB1 (RB transcriptional corepressor 1)
- BAG3 (BAG cochaperone 3)
- STAT3 (signal transducer and activator of transcription 3)
- STAT1 (signal transducer and activator of transcription 1)
- GRB2 (growth factor receptor bound protein 2)
- RBL1 (RB transcriptional corepressor like 1)
- RBL2 (RB transcriptional corepressor like 2)
- ARHGEF4 (Rho guanine nucleotide exchange factor 4)
- RAD23B (RAD23 nucleotide excision repair protein B)
- SRC (SRC proto-oncogene, non-receptor tyrosine kinase)
